GO term: vesicle-mediated cholesterol transport
Species: Canis lupus familiaris
Database: Gene Ontology annotations
Description: The directed movement of cholesterol, cholest-5-en-3-beta-ol, or cholesterol-containing compounds, by membrane-bounded vesicles.
Identifier: GO:0090119
Parent terms: is a vesicle-mediated transport; is a cytosolic transport; is a intracellular cholesterol transport
Child terms with annotated genes: endosome to lysosome transport of low-density lipoprotein particle (2)
Aspect: biological process
Evidence codes: IEA electronic annotation

Genes annotated directly: involved in, IEA (4):
- PIP4K2A (phosphatidylinositol-5-phosphate 4-kinase type 2 alpha)
- VPS51 (VPS51 subunit of GARP complex)
- VPS53 (VPS53 subunit of GARP complex)
- VPS54 (VPS54 subunit of GARP complex)

Further genes annotated to more specific terms (2):
- ARL8B (ADP ribosylation factor like GTPase 8B)
- TPCN2 (two pore segment channel 2)
